Set: CAMKMT
Species: Homo sapiens
Database: Harmonizome dataset Pathway Commons Protein-Protein Interactions
Description: calmodulin-lysine N-methyltransferase. This gene encodes a class I protein methyltransferase that acts in the formation of trimethyllysine in calmodulin. The protein contains a AdoMet-binding motif and may play a role in calcium-dependent signaling. [provided by RefSeq, Sep 2012] (NCBI Entrez Gene Database, 79823)
Link: http://www.ncbi.nlm.nih.gov/gene/79823
Set type: interacting protein
Association: protein-protein associations from low-throughput or high-throughput protein-protein interaction data
Measurement: association by data aggregation

Genes (15):
- APP (amyloid beta precursor protein)
- CALM1 (calmodulin 1)
- CCT2 (chaperonin containing TCP1 subunit 2)
- CCT3 (chaperonin containing TCP1 subunit 3)
- CCT6A (chaperonin containing TCP1 subunit 6A)
- CCT8 (chaperonin containing TCP1 subunit 8)
- ELAVL1 (ELAV like RNA binding protein 1)
- HSP90AA1 (heat shock protein 90 alpha family class A member 1)
- HSP90AB1 (heat shock protein 90 alpha family class B member 1)
- HSPA5 (heat shock protein family A (Hsp70) member 5)
- HSPA8 (heat shock protein family A (Hsp70) member 8)
- NPEPPS (aminopeptidase puromycin sensitive)
- TUBB3 (tubulin beta 3 class III)
- TUBB4A (tubulin beta 4A class IVa)
- TUBB6 (tubulin beta 6 class V)
